# enterocele

Organism: Homo sapiens
Source: Rat Genome Database disease ontology annotations
Evidence codes: IAGP association of genotype and phenotype; ISO sequence orthology

A prolapse of female genital organ that is characterized by the descent of a peritoneal sac containing small bowel into the rectovagnial space causing a bulge in the posterior vaginal wall.

Genes annotated directly (19):
- ABCA4 (ATP binding cassette subfamily A member 4): IAGP from ClinVar PMID:11017087
- AHCY (adenosylhomocysteinase): IAGP from ClinVar PMID:19177456
- ALDH18A1 (aldehyde dehydrogenase 18 family member A1): IAGP PMID:26320891
- ARID1B (AT-rich interaction domain 1B): IAGP from ClinVar PMID:10361086
- ASXL3 (ASXL transcriptional regulator 3): IAGP from ClinVar PMID:25741868
- CYP11B1 (cytochrome P450 family 11 subfamily B member 1): IAGP from ClinVar PMID:25741868
- ECEL1 (endothelin converting enzyme like 1): IAGP from ClinVar PMID:23236030
- EFEMP1 (EGF-like fibulin extracellular matrix protein 1): ISO PMID:17872905
- ERCC6 (ERCC excision repair 6, chromatin remodeling factor): IAGP from ClinVar PMID:10767341
- GNPTAB (N-acetylglucosamine-1-phosphate transferase subunits alpha and beta): IAGP from ClinVar PMID:16199547
- IDS (iduronate 2-sulfatase): IAGP from ClinVar PMID:10215411; IAGP from ClinVar PMID:10671065; IAGP from ClinVar PMID:11858372; 1 more
- MED13L (mediator complex subunit 13L): IAGP from ClinVar PMID:25741868
- MKS1 (MKS transition zone complex subunit 1): IAGP from ClinVar PMID:16415886
- POLG (DNA polymerase gamma, catalytic subunit): IAGP from ClinVar PMID:11555352; IAGP from ClinVar PMID:12210792
- SYT2 (synaptotagmin 2): IAGP from ClinVar PMID:25192047
- TRIO (trio Rho guanine nucleotide exchange factor): IAGP from ClinVar PMID:10652265
- TRPM4 (transient receptor potential cation channel subfamily M member 4): IAGP from ClinVar PMID:21887725
- TSPEAR (thrombospondin type laminin G domain and EAR repeats): IAGP from ClinVar PMID:22678063
- USP9X (ubiquitin specific peptidase 9 X-linked): IAGP from ClinVar PMID:25741868

Genes annotated directly: IAGP from ClinVar (8):
MYH9, PORCN, FOXP1, IFT140, PIK3CA, KMT2E, NFIX, ACTB

Further genes annotated to more specific terms (277):
ABCC9, ABL1, ACE, ACTL6A, ADD1, AFF2, AFG3L2, AGT, AGTR1, AGTR2, ALDH1A2, ALX4, AQP5, ARID1A, ARID2, ARMC9, ATN1, ATP7A, ATRX, B9D1, B9D2, BMP4, BRPF1, CBL, CC2D2A,
CCDC40, CCL2, CCN2, CDK8, CDX2, CELSR1, CEMIP2, CEP290, CFTR, CHD7, CHRNA7, CIC, CLCN4, COL18A1, COL1A1, COL1A2, COL3A1, COL5A1, CPLANE1, CPT2, CUL4B, DDX3X, DES, DLL3, DMD,
DNAI3, DNMT1, EDN1, EDNRA, EDNRB, EHMT1, EHMT2, ELN, ENG, EP300, EPO, ERF, EZH1, FAT4, FBN1, FBN2, FBXL4, FER, FGD1, FGF18, FGF2, FGFR1, FGFR2, FGFRL1, FOXA2,
FOXC2, FOXF1, FRAS1, FREM1, FREM2, FRMPD4, FTO, GATA4, GATA6, GHSR, GJA1, GLI3, GON7, GRIN2B, HBB, HMGN2, HNF1A, HOXA5, HOXB3, HTR2A, HTRA1, HUWE1, ICAM1, IDUA, IFT172,
IGF1, IGF1R, IGF2, IGF2R, IGFBP3, IGFBP5, IL6, INSR, IPO8, IRAK1, KAT6B, KCNA1, KCNA2, KCNB1, KCNMA1, KCNQ5, KDM5B, KIF14, KIF1A, KIF7, KIT, KMT2A, KMT2D, KMT5B, LAGE3,
LCN2, LRP1, LRP2, LTBP4, LZTR1, MAP2K1, MECP2, MEGF8, MESP2, MET, METTL23, MID1, MN1, MORC2, MPO, MSX2, MT-CO1, MT-TL1, MTOR, MYH7, MYOD1, MYRF, NAA15, NDST1, NEB,
NIPBL, NKX2-1, NONO, NOS2, NOS3, NOTCH2, NOTCH3, NPPA, NR2F2, NSD1, NUP107, NUP133, OCRL, OGT, OSGEP, OTOGL, PAK2, PAX3, PCGF2, PCSK5, PDCD10, PDGFRA, PGM1, PIBF1, PIGL,
PIGQ, PIK3R1, PIK3R2, PIM1, PITX2, PLOD1, PLS3, PMM2, POGZ, PPRC1, PQBP1, PTCH1, PTGER1, PTGIR, QARS1, RAD21, RERE, RHOA, RIN2, RLIM, ROBO4, RPGRIP1L, RXRA, RYR1, SALL1,
SCNN1A, SCNN1B, SET, SETD2, SETD5, SFTPA1, SFTPB, SFTPC, SIN3A, SKI, SKIC3, SLC12A2, SLC16A2, SLC19A1, SLC19A2, SLC26A3, SLC2A10, SLC6A1, SLC6A4, SLIT2, SLIT3, SMARCA4, SMARCC2, SMC3, SOD1,
SOD2, SOS1, SOX11, SOX7, SOX9, STAG2, STAT3, STRA6, SYNGAP1, SZT2, TAF1, TBX1, TCTN1, TCTN2, TGFB1, TGFB2, TGFBR2, THRA, THRB, TMEM107, TMEM17, TMEM216, TMEM218, TMEM67, TNF,
TNRC6B, TNXB, TP53RK, TPRKB, TRAF7, TRIP12, TRPS1, TRPV4, UBE2A, UCHL1, UGP2, UTP20, VANGL1, VCAM1, VEGFA, VPS13B, WDR4, WDR44, WDR73, WNT11, WT1, WWOX, YRDC, ZBTB16, ZFPM2,
ZNF592, ZSWIM6

Identifier: DOID:1283
Synonyms: hernia; hernias
Parent terms: is a prolapse of female genital organ; is a rectal disease; is a Anatomical Pathological Conditions
Child terms with annotated genes: meningocele (6); Incisional Hernia (1); Encephalocele (28); Abdominal Hernia (130); Diaphragmatic Hernia (151)
